intra-Golgi vesicle-mediated transport
Caenorhabditis elegans, Gene Ontology annotations

The directed movement of substances within the Golgi, mediated by small transport vesicles. These either fuse with the cis-Golgi or with each other to form the membrane stacks known as the cis-Golgi reticulum (network).

Identifier: GO:0006891
Synonyms: intra-Golgi transport
Parent terms: is a Golgi vesicle transport
Child terms with annotated genes: retrograde transport, vesicle recycling within Golgi (6); inter-Golgi cisterna vesicle-mediated transport (1)
Aspect: biological process
Evidence codes: IBA biological aspect of ancestor; IEA electronic annotation; ISS sequence or structural similarity

Genes annotated directly (5):
- cogc-1 (Conserved oligomeric Golgi complex subunit 1): involved in, IEA
- cone-1 (Protein CASP): involved in, IEA
- copz-1 (putative coatomer subunit zeta): involved in, ISS; IBA
- cogc-6 (Conserved oligomeric Golgi complex subunit 6): involved in, IEA
- cogc-5 (Conserved oligomeric Golgi complex subunit 5): involved in, IEA; IBA

Genes annotated directly: involved in, IBA (10):
rab-6.2, ykt-6, trpp-9, copb-1, vti-1, nsf-1, trpp-3, trpp-10, cogc-2, rab-6.1

Further genes annotated to more specific terms (6):
cogc-3, cogc-4, cogc-8, golg-5, gos-28, pad-1
